KRT1 (Homo sapiens): relations recorded in curated interaction databases

KRT1 interacts with AAR2 (BioGRID) [PMID 28515276]; ACADVL (HPRD) [PMID 16212417]; ACE2 (BioGRID) [PMID 36057605]; ACP3 (HPRD) [PMID 15174051]; ACTB (HPRD) [PMID 16212417, 16944923]; ACTG1 (HPRD) [PMID 16212417]; ACTG2 (HPRD) [PMID 16212417]; ACTN4 (HPRD) [PMID 16212417, 16944923]; ADGRG2 (HPRD) [PMID 15174051]; ADRA1B (HPRD) [PMID 15174051]; ADRB2 (BioGRID) [PMID 23798571]; AGA (HPRD) [PMID 15174051]; AGPAT1 (HPRD) [PMID 15174051]; AHSG (HPRD) [PMID 15174051]; ALB (IntAct/BioGRID/HPRD) [PMID 15174051, 16212417]; AMOTL2 (IntAct/BioGRID) [PMID 32296183]; AMPD3 (HPRD) [PMID 15174051]; ANP32B (HPRD) [PMID 16212417]; ANXA6 (HPRD) [PMID 16944923]; AP1M1 (HPRD) [PMID 15174051]; AP2M1 (BioGRID) [PMID 19380743]; AP4E1 (HPRD) [PMID 15174051]; APC (IntAct) [PMID 16212417]; APC2 (HPRD) [PMID 16212417]; APOA1 (IntAct/BioGRID/HPRD) [PMID 15174051].
KRT1 interacts with APOA2 (HPRD) [PMID 15174051]; APOA4 (HPRD) [PMID 15174051]; APOC1 (HPRD) [PMID 15174051]; APOC2 (HPRD) [PMID 15174051]; APOC3 (HPRD) [PMID 15174051]; APOE (HPRD) [PMID 15174051]; APOL1 (HPRD) [PMID 15174051]; ARAF (BioGRID) [PMID 29777862]; ARF1 (BioGRID) [PMID 35844135]; ARF5 (BioGRID) [PMID 35844135]; ARHGAP24 (BioGRID) [PMID 36168627]; ARIH2 (BioGRID) [PMID 31253590]; ARL10 (BioGRID) [PMID 35844135]; ARL16 (BioGRID) [PMID 35844135]; ARL2 (BioGRID) [PMID 35844135]; ARL3 (BioGRID) [PMID 35844135]; ARL4D (BioGRID) [PMID 35844135]; ARL5B (BioGRID) [PMID 35844135]; ASXL2 (BioGRID) [PMID 36180891]; ASXL3 (BioGRID) [PMID 36180891]; ATM (HPRD) [PMID 15174051]; BAP1 (BioGRID) [PMID 35446349]; BAZ1B (HPRD) [PMID 15174051]; BBC3 (HPRD) [PMID 15174051]; BTF3 (BioGRID) [PMID 33644029].
KRT1 interacts with C1QA (HPRD) [PMID 15174051]; C1QBP (HPRD) [PMID 16212417]; C1QC (HPRD) [PMID 15174051]; C3 (HPRD) [PMID 15174051]; CABLES1 (HPRD) [PMID 15174051]; CALB2 (HPRD) [PMID 10942575]; CAMTA1 (HPRD) [PMID 15174051]; CAND1 (IntAct/BioGRID) [PMID 21145461]; CAPZA1 (HPRD) [PMID 16212417]; CAPZA2 (HPRD) [PMID 16212417]; CBL (BioGRID) [PMID 19380743, 36470425]; CCNA2 (BioGRID) [PMID 17361108]; CD74 (BioGRID) [PMID 30833792]; CDC45 (HPRD) [PMID 15174051]; CDCP1 (HPRD) [PMID 15174051]; CDH1 (IntAct/BioGRID/HPRD) [PMID 16212417]; CEP44 (HPRD) [PMID 15174051]; CFB (HPRD) [PMID 15174051]; CFD (HPRD) [PMID 15174051]; CFH (HPRD) [PMID 15174051]; CFTR (IntAct) [PMID 36012204]; CHD3 (BioGRID) [PMID 28977666]; CHD4 (BioGRID) [PMID 28977666]; CHKB (HPRD) [PMID 15174051]; CLCA2 (HPRD) [PMID 15174051].
KRT1 interacts with CLU (HPRD) [PMID 15174051]; CNMD (HPRD) [PMID 15174051]; CNOT1 (HPRD) [PMID 15174051]; COPS5 (IntAct/BioGRID) [PMID 21145461]; COPS6 (IntAct/BioGRID) [PMID 21145461]; CP (HPRD) [PMID 15174051]; CPEB4 (BioGRID) [PMID 26546435]; CPS1 (BioGRID) [PMID 27425868]; CRB1 (HPRD) [PMID 15174051]; CRK (BioGRID) [PMID 19380743]; CROT (HPRD) [PMID 15174051]; CST3 (HPRD) [PMID 15174051]; CSTA (BioGRID) [PMID 8999895]; CTBP1 (IntAct) [PMID 31041561]; CTNNA1 (HPRD) [PMID 16212417]; CTNNB1 (HPRD) [PMID 16212417]; CTR9 (HPRD) [PMID 15174051]; CTSL (HPRD) [PMID 15174051]; CUL1 (IntAct/BioGRID) [PMID 21145461]; CUL2 (IntAct/BioGRID) [PMID 21145461]; CUL3 (IntAct/BioGRID) [PMID 21145461, 35563538]; CUL4A (IntAct/BioGRID) [PMID 21145461]; CUL4B (IntAct/BioGRID) [PMID 21145461, 34026424]; CUL5 (IntAct/BioGRID) [PMID 21145461]; CYLD (BioGRID) [PMID 27591049].
KRT1 interacts with DCD (HPRD) [PMID 15174051]; DCUN1D1 (IntAct/BioGRID) [PMID 21145461]; DDRGK1 (BioGRID) [PMID 32807901]; DDX24 (BioGRID) [PMID 35864588]; DDX39B (BioGRID) [PMID 35973989]; DDX3X (BioGRID) [PMID 34445801]; DERL1 (HPRD) [PMID 15174051]; DGKG (HPRD) [PMID 15174051]; DICER1 (HPRD) [PMID 15174051]; DIRAS2 (BioGRID) [PMID 35173535]; DMD (HPRD) [PMID 15174051]; DNTT (HPRD) [PMID 15174051]; DPP4 (BioGRID) [PMID 34709727]; DSP (BioGRID/HPRD) [PMID 9261168, 26344197]; DVL2 (BioGRID) [PMID 34299191]; E2F3 (IntAct) [PMID 22157815]; EED (BioGRID) [PMID 24457600]; EEF1D (BioGRID) [PMID 33029523]; EFTUD2 (BioGRID) [PMID 28515276]; EGFR (IntAct/BioGRID) [PMID 15657067, 28065597]; EIF3F (BioGRID) [PMID 31527668]; EIF4A3 (IntAct/BioGRID) [PMID 23084401]; EPS15 (BioGRID) [PMID 19380743]; ESR1 (BioGRID) [PMID 23576398]; EVPL (HPRD) [PMID 8999895].
KRT1 interacts with EZH2 (BioGRID) [PMID 36517590]; F12 (HPRD) [PMID 11204562]; F2 (HPRD) [PMID 15174051]; F7 (HPRD) [PMID 15174051]; FAF1 (BioGRID) [PMID 28443643]; FAM83C (HPRD) [PMID 15174051]; FANCA (BioGRID) [PMID 14499622]; FANCC (BioGRID) [PMID 14499622]; FANCD2 (BioGRID) [PMID 31180492]; FBP1 (BioGRID) [PMID 32041737]; FFAR2 (IntAct/BioGRID) [PMID 32296183]; FGA (HPRD) [PMID 15174051]; FGD5 (BioGRID) [PMID 33762435]; FHIP2A (IntAct) [PMID 34882091]; FLNA (HPRD) [PMID 16944923]; FN1 (IntAct/BioGRID/HPRD) [PMID 15174051, 19738201]; GABARAP (IntAct) [PMID 20562859]; GABARAPL1 (IntAct) [PMID 20562859]; GABARAPL2 (IntAct) [PMID 20562859]; GABBR1 (HPRD) [PMID 15174051]; GAN (BioGRID) [PMID 26460568]; GARIN5B (HPRD) [PMID 15174051]; GCN1 (HPRD) [PMID 15174051]; GFAP (BioGRID/HPRD) [PMID 15174051, 34079125]; GJC2 (HPRD) [PMID 15174051].
KRT1 interacts with GOLGA2 (IntAct/BioGRID) [PMID 25910212, 32296183]; GOLGA6L9 (IntAct/BioGRID) [PMID 32296183]; GRAP2 (HPRD) [PMID 15174051]; GRB2 (BioGRID) [PMID 19380743]; GSN (HPRD) [PMID 15174051]; HAUS1 (IntAct/BioGRID) [PMID 32296183]; HDAC2 (BioGRID) [PMID 30737378]; HDAC6 (BioGRID) [PMID 35676659]; HDGF (BioGRID) [PMID 21907836]; HEXIM1 (BioGRID) [PMID 29845934]; HMG20A (IntAct/BioGRID) [PMID 32296183]; HNRNPA1 (BioGRID) [PMID 25324306]; HOOK2 (IntAct/BioGRID) [PMID 32296183]; HP (HPRD) [PMID 15174051]; HPX (HPRD) [PMID 15174051]; HSP90AA1 (HPRD) [PMID 16212417]; HSPA1A (HPRD) [PMID 16212417]; HSPA1B (HPRD) [PMID 16212417]; HSPA5 (HPRD) [PMID 16212417]; HSPA9 (HPRD) [PMID 16212417]; HSPD1 (HPRD) [PMID 16212417]; IGDCC4 (HPRD) [PMID 15174051]; IGHA1 (IntAct) [PMID 15174051]; IGHG1 (IntAct/HPRD) [PMID 15174051]; IGHM (IntAct/HPRD) [PMID 15174051].
KRT1 interacts with IGKC (HPRD) [PMID 15174051]; IMPA2 (BioGRID) [PMID 30833792]; INPPL1 (BioGRID) [PMID 19380743]; INSIG1 (BioGRID) [PMID 32322062]; IQCB1 (BioGRID) [PMID 21565611]; IRF2 (BioGRID) [PMID 30833792]; ITGA2 (HPRD) [PMID 15174051]; ITGA4 (BioGRID) [PMID 22623428]; ITGB5 (HPRD) [PMID 15174051]; ITIH1 (HPRD) [PMID 15174051]; IVL (BioGRID) [PMID 8999895]; JARID2 (HPRD) [PMID 15174051]; KAT6A (BioGRID) [PMID 36180891]; KCNMA1 (HPRD) [PMID 15174051]; KCTD9 (BioGRID) [PMID 36055981]; KLK3 (HPRD) [PMID 15174051]; KNG1 (BioGRID/HPRD) [PMID 10066772]; KRT10 (IntAct/BioGRID/HPRD) [PMID 15174051, 16944923, 22939629, 26344197, 27595935]; KRT13 (IntAct/BioGRID/HPRD) [PMID 15174051, 32296183]; KRT14 (IntAct/BioGRID/HPRD) [PMID 15174051, 32296183]; KRT15 (IntAct/BioGRID) [PMID 25910212, 32296183]; KRT16 (IntAct/BioGRID/HPRD) [PMID 15174051, 32296183]; KRT17 (BioGRID) [PMID 29859926]; KRT18 (HPRD) [PMID 16212417]; KRT19 (IntAct/BioGRID) [PMID 32296183].
KRT1 interacts with KRT2 (BioGRID) [PMID 22939629, 26344197]; KRT24 (IntAct/BioGRID) [PMID 32296183]; KRT25 (IntAct/BioGRID) [PMID 32296183]; KRT26 (IntAct/BioGRID) [PMID 32296183]; KRT27 (IntAct/BioGRID) [PMID 32296183]; KRT28 (IntAct/BioGRID) [PMID 32296183]; KRT31 (IntAct/BioGRID) [PMID 32296183]; KRT33B (IntAct/BioGRID) [PMID 25910212, 32296183]; KRT34 (IntAct/BioGRID) [PMID 32296183]; KRT35 (IntAct/BioGRID) [PMID 32296183]; KRT36 (IntAct/BioGRID) [PMID 32296183]; KRT37 (IntAct/BioGRID) [PMID 32296183]; KRT38 (IntAct/BioGRID) [PMID 32296183]; KRT39 (IntAct/BioGRID) [PMID 32296183]; KRT5 (BioGRID/HPRD) [PMID 11591653, 15174051, 26344197]; KRT6A (HPRD) [PMID 15174051]; KRT6B (HPRD) [PMID 15174051]; KRT77 (BioGRID) [PMID 26344197]; KRT8 (BioGRID/HPRD) [PMID 16212417, 16944923, 34079125]; KRT9 (BioGRID/HPRD) [PMID 15174051, 16212417, 22939629]; LARP7 (BioGRID) [PMID 26725010, 29845934]; LAT (HPRD) [PMID 15174051]; LDB3 (HPRD) [PMID 15174051]; LGR4 (BioGRID) [PMID 24639526]; LINC00839 (BioGRID) [PMID 30631154].
KRT1 interacts with LMNA (HPRD) [PMID 16212417]; LORICRIN (BioGRID) [PMID 8999895]; LRRC31 (BioGRID) [PMID 33005030]; LRRC59 (BioGRID) [PMID 32788342]; MACF1 (HPRD) [PMID 15174051]; MAGEA3 (BioGRID) [PMID 31267705]; MAGOH (BioGRID) [PMID 23084401]; MAP1LC3A (IntAct) [PMID 20562859]; MAP1LC3B (IntAct) [PMID 20562859]; MAPK11 (IntAct) [PMID 14676314]; MAPT (IntAct) [PMID 35063084]; MBL2 (BioGRID/HPRD) [PMID 11549596]; MCM5 (HPRD) [PMID 16212417]; MEPCE (BioGRID) [PMID 29845934]; METTL14 (IntAct/BioGRID) [PMID 29507755]; METTL3 (IntAct/BioGRID) [PMID 29507755]; MIA2 (HPRD) [PMID 15174051]; MINDY4 (BioGRID) [PMID 29795372]; MOCOS (HPRD) [PMID 15174051]; MYC (BioGRID) [PMID 35013218]; MYCN (BioGRID) [PMID 35013218]; MYL4 (HPRD) [PMID 15174051]; NCOA3 (HPRD) [PMID 15174051]; NDN (BioGRID) [PMID 32529326]; NEDD8 (IntAct/BioGRID) [PMID 21145461].
KRT1 interacts with NINL (BioGRID) [PMID 25910212]; NIPSNAP2 (HPRD) [PMID 16212417]; NKX2-1 (BioGRID) [PMID 28192407]; NLRC4 (HPRD) [PMID 15174051]; NLRP1 (HPRD) [PMID 15174051]; NMRAL1 (BioGRID) [PMID 31796584]; NPHS1 (HPRD) [PMID 15174051]; NR2C2 (BioGRID) [PMID 30463901]; NUP62 (IntAct/BioGRID) [PMID 25910212, 32296183]; OBSL1 (HPRD) [PMID 15174051]; OGT (BioGRID) [PMID 32994395]; OR2T6 (HPRD) [PMID 15174051]; OR3A2 (HPRD) [PMID 15174051]; OR5H6 (HPRD) [PMID 15174051]; OR8D2 (HPRD) [PMID 15174051]; PAGE4 (BioGRID) [PMID 32698014]; PALB2 (HPRD) [PMID 15174051]; PAN2 (BioGRID) [PMID 23398456]; PAPPA (HPRD) [PMID 15174051]; PCDH1 (HPRD) [PMID 15174051]; PCDH7 (BioGRID) [PMID 36762613]; PCED1B (HPRD) [PMID 15174051]; PCM1 (BioGRID) [PMID 33961781]; PDE4B (HPRD) [PMID 15174051]; PDZRN4 (HPRD) [PMID 15174051].
KRT1 interacts with PEG3 (HPRD) [PMID 15174051]; PF4V1 (HPRD) [PMID 15174051]; PHB1 (BioGRID) [PMID 27025967]; PHGDH (BioGRID) [PMID 36147463]; PI3 (BioGRID) [PMID 8999895]; PIGR (BioGRID) [PMID 34638806]; PIH1D1 (BioGRID) [PMID 28515276]; PIK3R2 (BioGRID) [PMID 19380743]; PIPOX (HPRD) [PMID 16212417]; PLA2G4F (HPRD) [PMID 15174051]; PLAG1 (HPRD) [PMID 15174051]; PLEC (HPRD) [PMID 16944923]; POLR2E (HPRD) [PMID 16212417]; POLR3G (HPRD) [PMID 15174051]; POU5F1 (BioGRID) [PMID 21151833]; POU6F2 (HPRD) [PMID 15174051]; PPBP (HPRD) [PMID 15174051]; PPP1R15A (IntAct) [PMID 29109149]; PPP2R2B (IntAct) [PMID 19156129]; PRG4 (HPRD) [PMID 15174051]; PRKCE (BioGRID/HPRD) [PMID 11897493]; PRKN (BioGRID) [PMID 35256949]; PRPF8 (BioGRID) [PMID 28515276]; PRSS1 (BioGRID) [PMID 26344197]; PRSS3 (HPRD) [PMID 15174051].
KRT1 interacts with PTMA (BioGRID) [PMID 30719818]; PTPN5 (HPRD) [PMID 15174051]; QDPR (HPRD) [PMID 15174051]; QTRT2 (HPRD) [PMID 15174051]; RABEPK (HPRD) [PMID 15174051]; RAF1 (BioGRID) [PMID 36244648]; RANBP2 (HPRD) [PMID 15174051]; RANBP3 (HPRD) [PMID 15174051]; RC3H1 (BioGRID) [PMID 30209976]; RC3H2 (BioGRID) [PMID 30209976]; RESF1 (HPRD) [PMID 15174051]; RET (BioGRID) [PMID 33961781]; RIN3 (BioGRID) [PMID 32552912]; RINT1 (IntAct/BioGRID) [PMID 32296183]; RIOK1 (BioGRID) [PMID 21081503]; RLF (HPRD) [PMID 15174051]; RNF208 (BioGRID) [PMID 31862882]; RNF31 (BioGRID) [PMID 27545878]; RNF8 (BioGRID) [PMID 35831895]; RPS6KB2 (BioGRID) [PMID 25324306]; RPSA (HPRD) [PMID 16212417]; RUNX1 (HPRD) [PMID 15174051]; RYR2 (HPRD) [PMID 15174051]; SACS (HPRD) [PMID 15174051]; SAFB2 (HPRD) [PMID 15174051].
KRT1 interacts with SAR1B (BioGRID) [PMID 35844135]; SCAF1 (HPRD) [PMID 15174051]; SCN5A (HPRD) [PMID 15174051]; SEC23A (HPRD) [PMID 16212417]; SEC61B (HPRD) [PMID 15174051, 16212417]; SEMA6C (HPRD) [PMID 15174051]; SERPING1 (HPRD) [PMID 15174051]; SERTAD3 (HPRD) [PMID 15174051]; SET (HPRD) [PMID 16212417]; SETX (HPRD) [PMID 15174051]; SFN (BioGRID) [PMID 17361185]; SGO2 (HPRD) [PMID 15174051]; SGTB (IntAct/BioGRID) [PMID 32296183]; SH3BP5 (HPRD) [PMID 15174051]; SHC1 (BioGRID) [PMID 19380743]; SLA2 (HPRD) [PMID 15174051]; SLC1A5 (HPRD) [PMID 15174051]; SLC25A13 (HPRD) [PMID 15174051]; SLC25A5 (BioGRID) [PMID 22939629]; SLC9A8 (HPRD) [PMID 15174051]; SORBS3 (HPRD) [PMID 15174051]; SORT1 (IntAct) [PMID 18687776]; SPAST (HPRD) [PMID 15174051]; SPATA31A7 (HPRD) [PMID 15174051]; SPTAN1 (HPRD) [PMID 16944923].
KRT1 interacts with ST13 (HPRD) [PMID 15174051]; TANK (IntAct) [PMID 14743216]; TFG (HPRD) [PMID 16212417]; TFIP11 (IntAct/BioGRID) [PMID 32296183]; TGM2 (HPRD) [PMID 16212417]; THRAP3 (HPRD) [PMID 15174051]; TIAM1 (HPRD) [PMID 15174051]; TJP1 (BioGRID/HPRD) [PMID 16944923]; TLCD4 (IntAct/BioGRID) [PMID 32296183]; TLN2 (HPRD) [PMID 15174051]; TMEM115 (HPRD) [PMID 15174051]; TNF (BioGRID) [PMID 27545878]; TNIP2 (BioGRID) [PMID 27609421]; TNS3 (HPRD) [PMID 15174051]; TRAF6 (BioGRID) [PMID 27507811]; TRAPPC11 (HPRD) [PMID 15174051]; TREH (HPRD) [PMID 15174051]; TRIB3 (BioGRID) [PMID 34729304]; TRIM23 (BioGRID) [PMID 35844135]; TRIM27 (IntAct) [PMID 25910212]; TRIM28 (HPRD) [PMID 16212417]; TRIM31 (BioGRID) [PMID 34650049]; TRIM37 (BioGRID) [PMID 33194618]; TRIM54 (IntAct/BioGRID) [PMID 32296183]; TRIM67 (BioGRID) [PMID 36215168].
KRT1 interacts with TRIM7 (BioGRID) [PMID 32853985]; TSC22D1 (IntAct/HPRD) [PMID 15174051, 34681573]; TTN (HPRD) [PMID 15174051]; TTPAL (HPRD) [PMID 15174051]; TTR (HPRD) [PMID 15174051]; TUBA1C (HPRD) [PMID 16944923]; TUBB (HPRD) [PMID 16944923]; TUBB4A (HPRD) [PMID 16944923]; TXNDC2 (HPRD) [PMID 15174051]; U2AF1 (IntAct/BioGRID) [PMID 32296183]; UBASH3B (BioGRID) [PMID 19380743]; UBE3A (BioGRID) [PMID 26506232]; UCHL5 (BioGRID) [PMID 21800051]; UFL1 (BioGRID) [PMID 32807901]; UNC93B1 (BioGRID) [PMID 30833792]; USP7 (BioGRID) [PMID 25925205]; VCAM1 (IntAct/BioGRID) [PMID 19738201, 22623428]; VCP (BioGRID) [PMID 35562734]; VIM (HPRD) [PMID 16944923]; VIRMA (BioGRID) [PMID 29507755]; WDR5 (BioGRID) [PMID 33022573]; WTAP (IntAct/BioGRID) [PMID 29507755]; XRCC5 (HPRD) [PMID 16212417]; YAP1 (BioGRID) [PMID 30472188]; YWHAQ (IntAct/BioGRID/HPRD) [PMID 15324660].
KRT1 interacts with ZBTB33 (HPRD) [PMID 15174051]; ZNF232 (HPRD) [PMID 15174051]; ZNF292 (HPRD) [PMID 15174051]; ZRANB1 (BioGRID) [PMID 35944360]; ZUP1 (BioGRID) [PMID 29563501].
KRT1 is in a complex with KRT10 (IntAct) [PMID 14681455, 26181054, 27595935].